colorectal cancer(DOID:9256)
Caenorhabditis elegans, WormEnrichr library Human Diseases from WormBase 2018

Set type: genes linked to a human disease

Genes (9):
age-1, bar-1, cbp-1, egl-15, flcn-1, gei-1, hmp-2, let-60, unc-40
